Relations of Homo sapiens B3GNT5 in MSigDB transcription factor motif sets, through Pathway Commons

B3GNT5 has its expression controlled by CBFA2T2; CBFA2T3; HNF1A; LEF1; MEF2A; NR3C1; RUNX1; SP1.